Organism: Drosophila melanogaster
Source: Alliance of Genome Resources curated wild-type expression

Genes expressed here (2):
- sd (scalloped): (embryonic stage 14, immunohistochemistry) PMID:23389965
- E(spl)m6-BFM (Enhancer of split m6, Bearded family member): (third instar larval stage, RNA in situ) PMID:10903170

Structure: adepithelial cell of haltere disc
Adepithelial cell associated with the haltere imaginal disc.
Identifier: FBbt:00003227
Synonyms: adepithelial cell of dorsal metathoracic disc
Parent terms: is a adepithelial cell; is a thoracic adult muscle precursor cell; part of larval metathoracic segment
